# intracranial thrombosis

Organism: Caenorhabditis elegans
Source: Alliance of Genome Resources disease annotations
Evidence codes: IEA electronic annotation

Formation or presence of a blood clot (THROMBUS) in a blood vessel within the SKULL. Intracranial thrombosis can lead to thrombotic occlusions and BRAIN INFARCTION. The majority of the thrombotic occlusions are associated with ATHEROSCLEROSIS.

Associated genes (3):
- gpx-5 (Glutathione peroxidase): implicated via orthology, IEA based on GPX3 (Hsa)
- gpx-4 (Glutathione peroxidase): implicated via orthology, IEA based on GPX3 (Hsa)
- gpx-3 (Glutathione peroxidase 3): implicated via orthology, IEA based on GPX3 (Hsa)

Further genes annotated to more specific terms (1):
W01C8.5

Identifier: DOID:4193
Synonyms: brain thromboses; brain thrombosis; Brain Thrombus; cerebral thromboses; Cerebral Thrombosis; cerebral thrombus
Parent terms: is a Intracranial Embolism and Thrombosis
Child terms with annotated genes: carotid artery thrombosis (1); intracranial sinus thrombosis (3)
